Organism: Homo sapiens
Source: miEAA, miRPathDB GO Biological process mature

microRNAs (2):
hsa-miR-615-3p, hsa-miR-106b-3p

microRNA set: IRES-dependent viral translational initiation
